Gene set: MP:0010373 myeloid hyperplasia
Species: Mus musculus
Database: Enrichr library MGI Mammalian Phenotype 2017
Set type: genes associated with a phenotype

Genes (33):
- Ikzf1 (IKAROS family zinc finger 1)
- Mir146 (microRNA 146)
- Sh2b3 (SH2B adaptor protein 3)
- Tinf2 (Terf1 (TRF1)-interacting nuclear factor 2)
- Tnfaip3 (tumor necrosis factor, alpha-induced protein 3)
- Flt3 (FMS-like tyrosine kinase 3)
- Cbl (Cbl proto-oncogene)
- Chrnb2 (cholinergic receptor nicotinic beta 2 subunit)
- Slc29a3 (solute carrier family 29 (nucleoside transporters), member 3)
- Dcc (DCC netrin 1 receptor)
- Hmga1 (high mobility group AT-hook 1)
- C8ORF4
- Lcn2 (lipocalin 2)
- Adam17 (a disintegrin and metallopeptidase domain 17)
- Id1 (inhibitor of DNA binding 1, HLH protein)
- Asxl1 (ASXL transcriptional regulator 1)
- Scmh1 (Scm polycomb group homolog 1)
- Runx1 (runt related transcription factor 1)
- Ptpn11 (protein tyrosine phosphatase, non-receptor type 11)
- Fbxo4 (F-box protein 4)
- Ly6a (lymphocyte antigen 6 family member A)
- Npm1 (nucleophosmin 1)
- Nfkb1 (nuclear factor of kappa light polypeptide gene enhancer in B cells 1, p105)
- Bach2 (BTB and CNC homology, basic leucine zipper transcription factor 2)
- Lyn (Lyn proto-oncogene, Src family tyrosine kinase)
- Kmt2a (lysine (K)-specific methyltransferase 2A)
- Cbfb (core binding factor beta)
- Hprt1 (hypoxanthine phosphoribosyltransferase 1)
- Ppm1d (protein phosphatase 1D magnesium-dependent, delta isoform)
- Itgb2 (integrin beta 2)
- Tet2 (tet methylcytosine dioxygenase 2)
- Prkdc (protein kinase, DNA activated, catalytic polypeptide)
- Cxcr2 (C-X-C motif chemokine receptor 2)
